Organism: Macaca mulatta
Source: Gene Ontology annotations
Aspect: molecular function
Evidence codes: IBA biological aspect of ancestor; IEA electronic annotation

Genes annotated directly (2):
- VAMP4 (vesicle associated membrane protein 4): enables, IEA
- STX12 (syntaxin 12): enables, IEA

Genes annotated directly: enables, IEA; IBA (14):
STX2 STX3 GOSR2 STX5 STX10 SEC22B STX6 VTI1A STX17 STX11 STX4 STX18 SNAP25 STX16

Genes annotated directly: enables, IBA; IEA (8):
YKT6, STX7, STX1B, STX1A, STX19, VAMP8, BNIP1, SNAP23

Genes annotated directly: enables, IBA (11):
BET1 GOSR1 LOC114675575 SNAP29 SNAP47 USE1 VAMP1 VAMP2 VAMP3 VAMP7 VTI1B

GO term: SNAP receptor activity
Acting as a marker to identify a membrane and interacting selectively with one or more SNAREs on another membrane to mediate membrane fusion.
Identifier: GO:0005484
Synonyms: SNARE
Parent terms: is a protein-macromolecule adaptor activity; part of fusogenic activity
